Organism: Caenorhabditis elegans
Source: WormEnrichr library Coexpression Predicted GO Biological Process 2018
Set type: genes predicted for the term from their co-expression with genes already linked to it

Genes (172):
aat-3, acy-1, aex-3, apa-2, arl-3, ast-1, atgp-1, B0198.3, bbs-8, bug-1, C56G2.4, cbp-1, cca-1, ccep-290, cdh-3, ceh-22, ceh-31, ceh-48, ceh-6, cfi-1, che-11, che-12, che-2, che-3, ckk-1,
ckr-2, clip-1, cls-3, cnt-2, coh-1, cpna-5, daf-1, daf-10, daf-19, daf-3, daf-4, dep-1, dma-1, dpy-23, dpy-27, dsh-1, dyf-1, dyf-2, dyf-6, dys-1, eat-16, ebax-1, egl-19, egl-2, egl-27,
egl-30, elt-6, epc-1, exc-5, exc-7, F10E7.9, F14B4.1, F47G4.4, fmi-1, frm-3, gap-2, gar-3, gcy-8, hlb-1, hmr-1, ift-139, ifta-2, inpp-1, jac-1, jkk-1, jmjd-3.1, jnk-1, jph-1, kin-29, lad-2,
ldb-1, let-526, lgl-1, lim-4, lim-7, lin-14, lin-17, lin-59, lrch-1, lrk-1, M03C11.1, mab-20, madd-2, magi-1, mapk-15, marc-4, mig-10, mks-3, mks-5, myrf-2, nab-1, nca-2, nsy-1, olrn-1, osm-1,
osm-12, osm-5, pac-1, pha-4, pkn-1, plc-1, plx-2, pmk-2, pros-1, ptp-3, qui-1, rbf-1, rga-6, rgs-1, rhgf-2, ric-19, rpm-1, rrc-1, sad-1, sax-3, sdn-1, sem-4, set-16, sfrp-1, shn-1,
slo-1, sma-9, snf-1, snx-27, sol-1, spc-1, stn-1, sup-37, syd-1, syd-2, syg-1, syg-2, tbx-2, ten-1, toca-1, tol-1, ttx-1, twf-2, uig-1, unc-10, unc-103, unc-115, unc-13, unc-14, unc-16,
unc-2, unc-26, unc-3, unc-33, unc-36, unc-41, unc-44, unc-5, unc-53, unc-70, unc-73, unc-79, unc-80, unc-83, unc-86, vab-3, xbx-1, Y67D8C.9, zag-1, zfh-2, zfp-1, zoo-1

Gene set: regulation of apoptotic process (GO:0042981)
